paranodal junction (GO:0033010)
Mus musculus, miEAA, GO Annotations indirect mature

microRNAs (16):
mmu-miR-223-3p, mmu-miR-466d-5p, mmu-miR-466i-5p, mmu-miR-9-5p, mmu-let-7b-5p, mmu-miR-324-3p, mmu-miR-26a-5p, mmu-miR-149-5p, mmu-miR-34b-5p, mmu-miR-541-5p, mmu-miR-425-5p, mmu-miR-466k, mmu-miR-7b-5p, mmu-miR-466l-5p, mmu-miR-15a-5p, mmu-miR-24-3p
